Organism: Homo sapiens
Source: Probes & Drugs

Targets (4):
- GABRB3 (gamma-aminobutyric acid type A receptor subunit beta3): biochemical pActivity 6.48
- GABRA1 (gamma-aminobutyric acid type A receptor subunit alpha1): cellular pActivity 6.33
- GABRA5 (gamma-aminobutyric acid type A receptor subunit alpha5): biochemical pActivity 6.48
- GABRG2 (gamma-aminobutyric acid type A receptor subunit gamma2): biochemical pActivity 6.48

Compound: PD182075
